Organism: Rattus norvegicus
Source: Rat Genome Database disease ontology annotations
Evidence codes: ISO sequence orthology

Genes annotated directly (18):
- Agxt2 (alanine-glyoxylate aminotransferase 2): ISO PMID:25620171
- Ccn1 (cellular communication network factor 1): ISO PMID:16774841
- Fgf21 (fibroblast growth factor 21): ISO PMID:23887638
- Fto (FTO, alpha-ketoglutarate dependent dioxygenase): ISO PMID:36894991
- Glul (glutamate-ammonia ligase): ISO PMID:35667160
- Gpx3 (glutathione peroxidase 3): ISO PMID:32862561
- Hrg (histidine-rich glycoprotein): disease progression, ISO PMID:16774841
- Hspa1a (heat shock protein family A (Hsp70) member 1A): ISO PMID:15992611
- Hspa1b (heat shock protein family A (Hsp70) member 1B): ISO PMID:15992611
- Ifnb1 (interferon beta 1): ameliorates, ISO PMID:17466308
- Itln1 (intelectin 1): severity, ISO PMID:24956535
- Kmt2d (lysine methyltransferase 2D): severity, ISO PMID:26764138
- Mmp9 (matrix metallopeptidase 9): disease progression, ISO PMID:16774841
- Nr1h3 (nuclear receptor subfamily 1, group H, member 3): exacerbates, ISO PMID:35907563
- Pcsk5 (proprotein convertase subtilisin/kexin type 5): ISO PMID:14970114
- Phactr1 (phosphatase and actin regulator 1): severity, ISO PMID:31200082
- Rbp4 (retinol binding protein 4): severity, ISO PMID:24956535
- Sirt1 (sirtuin 1): ISO PMID:23224247

Disease: Carotid Atherosclerosis
A thickening and loss of elasticity of the walls of carotid arteries that occurs with formation of ATHEROSCLEROTIC PLAQUES within the ARTERIAL INTIMA.
Identifier: DOID:9006778
Synonyms: Atherosclerotic Disease of the Carotid Artery; carotid atheroscleroses
Parent terms: is a carotid stenosis; is a atherosclerosis
